abnormal mating
Drosophila melanogaster, FlyBase phenotype annotations (phenotypic class, or the anatomical structure affected)

Phenotype that is any abnormality in mating (GO:0007618). 'mating' is defined as: 'The pairwise union of individuals for the purpose of sexual reproduction, ultimately resulting in the formation of zygotes.'

Identifier: FBcv:0000400
Synonyms: mating defective
Parent terms: is a phenotype
Child terms with annotated genes: abnormal mating behavior (180)
Aspect: phenotypic class

Genes whose perturbation gives this phenotype (31):
- Abd-B (Abdominal B): Abd-B<iab-6.cocu> PMID:23555301
- Akh (Adipokinetic hormone): Akh<A> (male) PMID:34672260
- al (aristaless): al<1> (female) PMID:5004809
- ap (apterous): ap<blt> (male, recessive) PMID:1503549; ap<c> (male, recessive) PMID:1503549; ap<56f> (male, recessive) PMID:1503549; 2 more
- clt (cricklet): clt<BG01317> (male, recessive) PMID:20937114
- CrebB (Cyclic-AMP response element binding protein B): CrebB<b.hs> (female, heat sensitive) PMID:12467339
- Cyp4d21 (Cytochrome P450 4d21): Cyp4d21<67> (male, recessive) PMID:18716335
- dipp-6 (defective in phototaxis plasticity 6): dipp-6<1> (female)
- dlg1 (discs large 1): dlg1<S97-5> (recessive) PMID:18171947
- dsf (dissatisfaction): dsf<1> (male, recessive) PMID:9883729
- fez (freeze): fez<1> (male)
- fru (fruitless): fru<0-1> PMID:11291102
- iav (inactive): iav<K1>
- Ilp2 (Insulin-like peptide 2): Ilp2<1> PMID:20739318
- Ilp3 (Insulin-like peptide 3): Ilp3<1> PMID:20739318
- Ilp5 (Insulin-like peptide 5): Ilp5<1> PMID:20739318
- Jhe (Juvenile hormone esterase): Jhe<e01859> (male, recessive) PMID:20937114
- l(2)M65 (lethal (2) M65): l(2)M65<DTS> (male) PMID:2111789
- lncRNA:iab8 (long non-coding RNA:iab8): lncRNA:iab8<iab-6.cocuD1> (male) PMID:33876742
- Lnk (Lnk): Lnk<Del29> PMID:20739318
- MSAmiP (MSA micropeptide): MSAmiP<3.GFP> (male) PMID:33876742; MSAmiP<Δ> (male) PMID:33876742
- Nmdar1 (NMDA receptor 1): Nmdar1<F> (dominant)
- Nrg (Neuroglian): Nrg<ibx> (female, recessive) PMID:10876654
- Pdf (Pigment-dispersing factor): Pdf<01> PMID:23849197
- Poxn (Pox neuro): Poxn<ΔM22-B5> (male) PMID:12421707
- pros (prospero): pros<V60> (male) PMID:17436071; pros<V26> (male) PMID:17436071; pros<139> (male) PMID:17436071; 1 more
- rk (rickets): rk<4> (male); rk<4>
- spin (spinster): spin<1> (female)
- su(f) (suppressor of forked): su(f)<4> (male, recessive) PMID:4204880
- tko (technical knockout): tko<25t> PMID:11560901
- y (yellow): y<1> (male) PMID:16272418; y<2S> (male) PMID:16272418; y<3d> (male) PMID:16272418; 4 more

Further genes annotated to more specific terms (165):
106y, 146y, 188y, 233y-a, 70, aay, acd(2)5G23, acd(2)5L3, acd(2)5M8, acd(2)5N30, Adar, Alh, amn, Ance-3, aos, ari-1, ato, Blos1, btv, c601, c625, cac, Camta, CAP, CASK,
CCKLR-17D3, Ccn, CG10026, CG1113, CG11200, CG12316, CG12560, CG1544, CG3036, CG31075, CG33120, CG33158, CG4045, CheB42a, CNT1, corto, crl, Crys, CrzR, Csp, cyc, Cyp6a20, dare, Desat1, disco,
dnc, don-giovanni, Dop1R1, DopEcR, Dsk, dsx, dve, Dysb, e, EcR, egh, fbl, fipi, Fmr1, fne, for, fsf, g, gb, GluClalpha, Gr32a, Gr33a, Gr39a, Gr68a, hec,
Hexo1, homer, Hr39, hypoC, IBIN, Ir52a, Ir84a, ix, kis, LIMK1, lncRNA:flam, lncRNA:sphinx, lov, lush, mbl, mGluR, mil, mld, mle, mlt, Moe, Mpe, N, nAChRalpha1, nAChRbeta1,
nan, nemy, ninaB, ninaE, NLaz, Nlg2, nonA, NPF, NPFR, Nup54, Oamb, Obp56i, Or47b, Or67d, Or88a, orb2, orb2::Mmus\Cpeb2, Orco, ort, otu, pain, para, park, per, Pisd,
Pka-C3, Pkg21D, ple, ppk23, ppk25, ppk29, Pri, prt, psi2, Ptth, qtc, Rac2, robo1, rsd, RYa-R, sesB, Sh, shakA, slgB, slo, SP, speck, ss, Sxl, Syn,
Tab2, Tbh, Tdc2, tilB, tim, tipE, Tk, tra, tra2, tut, TyrR, Ugt36E1, w, wake, wdp
